Compound: PD221423
Species: Homo sapiens
Database: Probes & Drugs

Targets (4):
- BACE1 (beta-secretase 1): biochemical pActivity 5.59
- BLA(TEM-2): cellular pActivity 5.29
- GSK3B (glycogen synthase kinase 3 beta): biochemical pActivity 5.08
- TLR9 (toll like receptor 9): cellular pActivity 5.01
